microRNA set: SERPINB4
Species: Homo sapiens
Database: miEAA, miRTarBase mature

microRNAs (4):
hsa-miR-3123, hsa-miR-4517, hsa-miR-556-5p, hsa-miR-6807-5p
